Organism: Homo sapiens
Source: ChEA3 tissue library, osteoblast
Content: genes co-expressed with the factor in samples of this tissue

Co-expressed genes (300):
ZNF37A ZNF37BP ZSCAN30 CLN5 ZNF791 FBXL20 ZNF333 EFCAB6 ZNF471 UBE2Q2P1 ZFP14 ZNF844 ZNF546 UBE2Q2P2 ZNF470 ATOSA AGO3 ZNF667 ZNF846 CCDC180 CEPT1 ARIH1 GTF2IRD2B CSPG4P12 ZNF606
ZNF529 RSPH3 ZNF585A ZNF875 ZNF397 GTF2IRD2 ZNF44 GOLGB1 ZNF528 TCTN1 CCDC162P SERINC3 SCAI KCTD18 ARMC10 GOLM2 RAB21 ZNF160 GCC2 TMEM67 ZNF225 NBPF10 ZNF347 BCLAF3 CPN2
AGGF1 ZKSCAN1 MBD5 DDR2 MDM4 CCDC144BP SPEF2 NBR1 WHAMMP3 BMS1P1 SPPL2A N4BP2L2 ZNF568 DYNC2LI1 DENND2C ZNF264 USP8 GABPB2 ZNF814 ZNF611 ARRDC4 TMEM106B DYNC2I1 UBN2 PCMTD1
ARID4A PHC3 ZNF527 ATG14 FAM227A TUT4 OSBPL2 RAB22A SBF2 MYCBPAP ZNF382 ZNF91 ARID4B ZNF197 ABO ZNF638 SLC35A3 BAZ2B RP11-568K15.1 PLEKHM1P1 HYDIN SAMD8 SREK1 MANSC1 ETFBKMT
WHAMMP2 PLEKHA3 SSBP2 KRIT1 ZNF280D PURA GK5 ABHD18 ZNF571 DDHD1 ACOX2 KLF8 DNAI4 UPK3B OTUD7B LRCH3 CARF CATSPER2 RGSL1 TBCK GIGYF2 ZNF559 ZNF765 RBMS3 ZNF493
CYP46A1 PROM1 ACADSB C12orf76 ZNF268 TOR1AIP2 FAM106A KTN1 ZNF439 KLHL36 ZBP1 ZNF426 SERINC1 EFHC1 TMPRSS4 PATJ CD180 RP11-632K20.7 RP11-437B10.1 IFT74 ZNF677 VGLL3 ZNF7 DOP1A RUFY3
ZNF224 UBAP1L MR1 ZC3H14 TBC1D32 UBXN2B ZC3H6 NAALADL2 WTIP RP11-44F14.1 PLEKHH2 ZNF83 KMT2E CFAP69 ZNF570 CCDC40 CREBRF IFT80 MPV17L SLC16A4 ZNF567 ZDHHC15 SCAND2P RCOR3 GPR83
NBPF14 ITSN1 NPIPB4 VPS13B ZBTB25 TAB3 NLRC3 CFLAR JMY SCART1 LILRB4 CTD-2245F17.3 BRAF RNF103 RC3H1 ZNF284 LRRC27 AMT CCDC66 SFT2D2 ZNF717 GOLGA2P11 PRKCI ZNF329 FAM120C
GINM1 RNPC3 MPDZ ZNF234 ARNT CLIP4 MLYCD ZNF766 CROCCP3 SPATA17 NDUFAF7 TP53INP1 CAPS2 ZNF626 NBPF12 INTU FCRL5 ZNF780A ODF2L RABGAP1L RP11-188C12.2 ALG13 PRKAR1A PCNX2 FBXW2
HYDIN2 CEP95 SNX13 ZNF8 RP11-1023L17.1 EPC1 PPIL6 NFX1 TRIM4 RNF170 ZNF429 BMPR1A USF3 ZNF181 DCDC2B MTERF1 RB1CC1 FGF14 FBXW7 CLHC1 ANKRD42 ATXN3 RYK FBXL4 CBFA2T2
LECT2 KCNB1 TAF1 FYB2 FBXO32 SAMTOR FAM186A ANK3 CHD2 PARD3B RABL2A ACVR2A SLC38A6 CREBL2 ERCC5 ZNF808 TUT7 ZNF345 TRAPPC3L FBXO25 TMC2 TAPT1 DNAH1 NAPB LASP1NB
CEP126 FTO RBM43 CFAP206 ZNF445 NBPF19 TNR DCAF6 FER1L5 ATRX UBR2 CRY2 CLCC1 MAPT B4GALNT2 ARSG DNM1P46 NEGR1 ZNF26 TRIM22 ZNF75A TEX35 PCYOX1 POLN TTBK2

Transcription factor: ZNF585B (zinc finger protein 585B)
